Organism: Homo sapiens
Source: Harmonizome dataset GTEx Tissue Gene Expression Profiles (part 1 of 2)
Set type: tissue
Association: gene-tissue associations by differential expression of gene across tissues
Measurement: gene expression by RNA-seq

High expression (1449):
PIP, MUC7, MUC19, BPIFB2, FDCSP, LINC00342, RPS3P7, LPO, ASCL3, PRR27, OPRPN, C6orf58, PRR4, ZG16B, HTN1, STATH, GLYATL2, CABS1, NACA4P, LINC00314, ANKRD36C, RPL5P5, CT83, ATP6V1G1P6, ODAM,
TENT5A, KRT76, MKRN3, BPIFB6, HMGN1P15, PANX3, ZSWIM4, KIRREL3-AS1, LINC00970, SNORD45C, MRGPRX3, TNPO1P2, IL36G, SH3BP4, HMGN2P23, CCL28, LHFPL7, CHPT1, CAP1P2, IL22, SYCP3, MIR3941, AMTN, STAU2-AS1, LSP1P2,
UQCRBP2, IGKV1OR-2, LRRC37A4P, MANSC1, MIA3, RPS2P1, CRISP3, COX6B1P3, HTR3A, DLGAP1-AS5, NKX2-6, MIR4754, FUT2, FOXD4L4, RPL6P12, MIR1276, OTX1, GPRC6A, SPTLC1P2, SMR3B, TCN1, SLPI, TMEM63A, NAALADL2, LINC00920,
ACSL3, HMGB3P4, CEP41, RNA5SP368, RPS6P22, LYZ, PAX3, SINHCAFP2, RASA2-IT1, APCDD1L-DT, CICP10, RNA5SP493, EIF3KP2, LINC02899, RNA5SP21, RNU4-4P, MUC5B, GALNT1, BRD7P6, MMP3, CAPN2, POC1B, LPP-AS1, EIF2S2P5, MRPS6P2,
SNORA70G, SOX9, LINC00536, TMEM59, AQP5, TM4SF1-AS1, CPD, RPL4P2, DDR1, ADSS2, SCGB3A1, LOXL4, PRSS41, PRDX1P1, TGFB2, LHX8, LURAP1L, SCARNA15, IVNS1ABP, DENND11, CHST9, HMGN1P8, MTRNR2L3, TM4SF1, CD200R1L,
TOMM22P5, MMP27, LINC01344, FOXD4L5, SFPQP1, EEF1A1P32, CYP2F1, GDF5, MIR4492, CISD1P1, CASC8, RNA5SP151, CDKN2AIP, GS1-24F4.2, CEACAMP6, RUNX1, TAS2R67P, AFDN-DT, NPM1P51, RNY4P19, ERGIC2, SF3A3P1, MIR570, MIR4497, CRACR2A,
CHI3L2, C1GALT1, TNFSF10, PPP1R11P2, RPL21P107, PIEZO1P2, SOCS6, SERPINB2, WTAPP1, DOP1B, CBR3, BACE2, FMO6P, TIMM9P1, KNOP1P1, CLINT1, RPL12P44, F2R, TMEM210, MIR4746, OSTCP5, SPRR2F, MIR1289-1, EIF4BP5, DEFB4A,
MIR4482, SUB1P2, HMGCS1, RNY4P6, NPM1P19, LRRC26, TECR, PROM1, LYPLA1, ESRRAP1, PHLDA1, MARCKSL1P1, RPL12P2, PAPSS1, HAS3, PHLDA2, PSG8, C11orf91, LINC01350, BSCL2, HNRNPH1P1, PP13439, ATG12P2, GNPTAB, SERTAD4,
UBE2HP1, SPRR2D, ALG10, TM9SF3, FOSL1, RNA5SP201, MIR3138, SMR3A, CBR3-AS1, KNOP1P2, MTND2P23, LTF, NET1, RNU6-39P, ABI1, MYBPH, TATDN2P2, RNA5SP159, CD46, DNASE2B, FDPSP2, RNA5SP295, TM9SF2, H3P38, AFDN,
EFNA5, TUBB4BP2, HEXA-AS1, PI4K2B, LEO1, RPL30P2, RNF148, STPG2-AS1, DUSP5, SNORD4B, SH3RF1, PLPP2, LINC00160, OGFRL1, GPD2, CCL20, SNORD100, EIF3EP2, PMS2P10, MRPS15P1, PAQR4, OR8B10P, AGFG2, GSTM3P2, NCOA7,
CRIPTOP5, RNU4-8P, PACS1, TMPRSS11BNL, HIGD1AP14, GPR75-ASB3, NOTCH2P1, DLX4, SNORA74A, RNA5SP248, OR4B2P, UBE2Q2P2, RHD, GPR79P, FGFBP1, TMEM87A, PTPN2, MIR4744, EIF2AK3, CLCA3P, ALDH1A3, STRN, CCDC15, ABT1P1, SUMO1P2,
CCDC140, MSGN1, SLC31A2, TRPV4, DTNB, TM4SF19-AS1, SCARNA4, FAM221B, CRISP2, LINC00696, SLITRK6, MRGPRG, ATG10-IT1, ARHGAP12, LINC00518, SPRR2C, FAM149B1P1, PMS2P9, WIPI1, KRT23, B3GNT5, SPDYE4, KIAA1671, KLF8P1, NFIB,
CDK7, SNORD3A, ENTPD3, CCDC160, HNRNPA3P13, SNORA2A, ZDHHC20P4, CCNC, DLK2, SLC11A2, HEPHL1, SUMO2P6, DDX18P1, IL19, CRISP1, HNRNPA1P31, LINC00477, STK39, ANXA1, RAB1C, TPI1P3, SNORA24, LINC02869, YWHAZP5, KRT18P59,
MACC1, SDAD1P3, DLG3-AS1, MMP20, ZIM3, RPS10P18, BTF3P6, VPS37B, PRNT, FAM90A21P, ITPR2, DEFB1, SHB, VPS25P1, LYPLA1P3, TMPRSS11A, ASIC5, FBXO48, ENPP3, FAM204CP, SPRR2B, CLDN24, GBP6, MIR635, RPS29P2,
LINC00942, SOHLH2, HSPA8P9, COX5BP3, ITPKC, MIR3942, LRATD2, CLLU1-AS1, SUCLA2P1, CD59, RNA5SP217, MUC16, DUSP23, RPS15AP40, TMEM217, ITPRID1, EPHA2, PLA2G4E, ELOCP21, NPM1P43, MIR548L, MIR1238, RCC1, HYAL6P, LINC02915,
NXPE2, DYNAP, CSN3, F2RL2, KRT4, PRPF18, GNAS-AS1, GALNT7, RNA5SP247, FAM3C2P, PAX9, ADH7, GALNT3, OR4C6, TM4SF19, TNFRSF21, TLX1, TAB3-AS2, TYR, NRAD1, DTX2P1-UPK3BP1-PMS2P11, APCDD1L, FMO9P, CENPCP1, MYF6,
NKX3-1, MYF5, ATP2A1, CHRND, CACNA1S, MYOG, MLANA, MYH2, MYOD1, CHRNG, MYL1, NEB, CAPN14, ALDH3A2, MYL11, TRIM72, BIK, KLHL40, TMOD4, CSN2, CXCL16, MYBPC2, TLX1NB, MYCBP2-AS2, HOOK3,
INCENP, STAC3, RAB4A, PALS1, ATP6V1B1, FAM25EP, RUNX2, DIO2-AS1, PRDX3P2, PABPC1P1, ACTBL2, SLC26A2, FHIP1A, NDUFA5P6, CHAF1B, IL36A, TGM3, LEMD1, GALNT6, MIR4741, TBC1D22B, RPS5P3, SNORD58A, OR10W1, RNU5A-4P,
TC2N, AZGP1, RHOT1P3, S100A7A, SMC6, LRRC30, APOBEC3A, PIGN, UGT1A7, MIR5091, RPP14, LRIG3, SAA2, CREB3L4, PSME4, PRKAG3, MIR4644, VTCN1, FBN3, ANXA2P1, VWA5A, OR7E35P, DCT, KRT16, CICP2,
INSL6, IVL, TXN, LINC00491, TMA16P2, ELF5, RFTN1P1, TRPM1, SPANXN1, NPY2R, CLDN10-AS1, SLC25A6P2, MIR140, SYNJ2, RREB1, CACNG1, LYSMD4, TMF1, DTX2, TAS2R9, CXCL5, TMED3, TNNI2, SLC25A5P8, S100A2,
RPS15AP18, ITGB8, RPLP1P13, RNU6-19P, KRR1, RPL7AP34, OR52L1, SAA2-SAA4, LINC01187, MIR4273, FOXC1, PRSS22, VGLL2, MIR4640, SPRR2E, LINC00457, FGF6, KRT7, MIR1296, RPL15P21, OR10D1P, WRNIP1, SPATA12, SERPINB5, SNORD92,
HNRNPCP9, FOXE1, TNNI1, ADAM9, MUC20, RNA5SP277, SLC4A11, SNORD8, MRGPRG-AS1, PRKCI, CLLU1, RNF183, MIR574, CXCL17, RPL31P49, DDIT4L, HAUS1P2, ITGA2, ACTG1, ATP6V1G3, TPD52L1, LINC00330, TNK1, PIGHP1, ZW10,
GAGE2E, GGTA1P, IL1A, SLC25A1P3, SPINT1, NDUFA3P1, LRRC57, RNA5SP496, IGLV5-45, PLCB4, TGM1, SLC34A2, KRT18P36, ATP6V1C2, CYTH2, PRPSAP1, PAICSP6, MIR146A, SERPINA11, UBE2WP1, IL1RN, AACS, TICAM1, ZNF436, SNORA75,
KRTAP19-4, HMGN1P7, RPS6P20, GRPEL2P2, CAPNS1P1, MIR4723, FTLP10, SCGB1D1, SLC16A11, ARHGAP26-AS1, SPRR2A, AMPD1, MIR4680, TNNC2, LINC00589, TAB3-AS1, CTNND1, NT5C2, CP, ATP1B4, TMPRSS5, MMP7, GLYATL1P4, FLII, RPL9P30,
MIR4761, PER2, RPS18P13, RNA5SP139, IGFL1, GLYATL1B, TMEM213, TCP11L2, PHB1P1, LINC01587, RCOR1, BPIFB1, TTC9, CHUK, BCKDHA, SALL1P1, CD9, KCNN4, BEST3, FNBP1P1, EDDM3B, SLC35D4, RAD51B, RAMAC, NEAT1,
WFDC2, KRT6B, KRT3, NPC1, GAPDHP45, DSG3, SPDEF, LINC00582, AUTS2, MYOT, NUS1P1, LCN2, SPIN4, MIR320C1, OR7D4, RARRES1, FOXI1, BRCC3, MTCO2P1, RPS26P4, ANKRD36BP2, TMEM102, KRT14, LPAR6, C5orf46,
SLC39A8, CXCL8, KRT17P1, ZKSCAN1, LINC00445, ALDH9A1, SOX15, OPN1MW, MIR631, SAA4, AGA, RAVER2, SLC28A3, OR13F1, LACRT, RPS10P28, OR5C1, PIGM, TECRP1, S100A7, MYH1, OR7E19P, RCAN3, SEC24A, ATP5MF-PTCD1,
TMEM200C, CHRM1, OR10J2P, PIGA, SERPINB1, CDK6, SLC6A14, LINC00616, RPL35P3, MIR658, KRT87P, RNA5SP233, AKR1C7P, JSRP1, ESM1, LAMC2, PPDPFL, CALCOCO1, C2CD4D, NME1-NME2, MIR4440, CRACR2B, TNNT1, HNRNPA1P37, PABPC1,
BARX2, BMS1P2, SPRR1B, MRPL20P1, FERD3L, SNORD116-26, ANO7L1, C1orf105, NUS1, SCARNA8, ASNSP3, HTN3, RPS4XP22, ARHGAP5, POMK, MFSD1, CLDN10, DTX4, SPINK6, RNU5F-4P, KIAA1217, LAMB4, NRBF2P1, GSTA5, MOB4,
DERL3, RNA5SP437, ITGB4, EEF1GP6, SHC1P2, TUBB3P2, TIGD2, TNFRSF10A, NXT2, HEXB, CATSPERB, GAPDHP54, DUSP29, DACT2, PGCKA1, NCKAP5-IT1, MMP12, LRRC31, PATJ, SPESP1, FNBP1L, SEPTIN14P6, IRX1, MYO5B, IGHA1,
NIP7P2, RNA5SP290, PIGFP2, EEF1A1P17, LINC00596, SPATS2L, PPP1R27, PHB1, MIR3180-1, IGHV1-8, PUM3, CEACAM6, OR10V2P, OR10Q1, CPA4, KRT24, EPGN, RCBTB2, ZBTB8A, TUBA1C, RDH10, CAPN1, SAA1, UBA3, SLFN13,
FAM3D, ZBTB12BP, ZNF852, IGLV5-48, DSC2, RNA5SP246, HMGN2P35, ETV6, SLC37A2, ZNF552, TRADD, ZMYND19P1, OS9, GRHL3, SDHDP6, LAMP2, PUDPP1, BACE2-IT1, CLDN12, ROPN1, AGBL1, KRT18P35, RPL9, ITGA6, NOP9,
PADI1, ELK2AP, HEATR5B, ANXA3, TNNT3, LARP4P, ESCO1, RPL26P9, MAPK6P3, TMEM123, GPC6-AS1, S100A16, ANAPC10P1, TMEM95, KLHL41, RN7SKP9, IGLV3-22, OR6B2, BPGM, LAP3P1, SNORA71D, PCOTH, RPS29P22, TEX101, ATP13A5,
DPYD-IT1, KRTAP1-4, MIR630, KRTAP2-3, IFFO2, LRRC74A, VRK2, SFN, ATP6V0A4, RPL21P131, CHI3L1, BTF3P7, FAM221A, HMGA1P3, DEFB4B, CD164, SCDP1, ARHGAP32, CYCSP32, GOLM2P1, NDRG1, XBP1, TMC5, TIRAP, ARPC3P5,
GSTP1P1, APOOP4, KRT17, TMOD3, PLAUR, PGAP3, GOLPH3L, SLC15A2, ARSH, RANBP17, IGLV3-10, SLC35E1, CCDC134, SPATS2, DSCAM-AS1, OR10A4, LRRC8E, SPRR4, TCEA1P4, ENDOU, SPATA32, TMPRSS11F, NEIL1, TXNDC5, SMPD2,
LINC00303, GEN1, PCDH1, RPL23AP64, CLCA4, MAPK6, MIR1307, MTND4P9, ADIPOR1, CNTNAP3B, DRD2, SINHCAFP1, ARHGAP5-AS1, PPBPP1, NAP1L4P1, LINC00707, NBPF18P, BSND, RYR1, GAN, SLC10A1, TFCP2L1, CLCNKB, RPS10P16, MTUS1,
IGLV3-17, MIR4454, PCBD2, IL17A, RPL23AP23, RELCH, MYOZ1, IRF6, SLC17A5, RAET1L, RNA5SP88, FABP5P5, PLEKHM1, CCZ1, IGHV1-17, ALDH3A1, OR4C3, CALML3, GJB2, SLC13A2, MIR331, LINC00307, CHRNA1, SLN, PPP1R12BP2,
LRP5, WWC1, HS3ST3B1, TIMM9P2, SLC9D1, PIGR, PAX1, SLC25A5P3, TRAF4, BNC1, KCNA7, SNORD38B, IGLV3-29, SYCP1, TYRO3P, CST8, GDI2P2, BEND7, MTND5P26, IGLV1-40, IGHV3-15, FALEC, KLK13, SIX4, RPS27P15,
ZNF716, A2ML1, MIR4783, RPS3AP40, ZNF805, OXGR1, FUNDC2P4, CNMD, WEE1, IGLV1-47, KDELR3, TAF9BP1, DMBT1, IL36B, IRX2, RPL5P22, YIPF3, NEURL3, SRSF9P1, SEPTIN7P3, RPS2P6, THOC3, GRIN1, RNF152, HHIPL2,
FAM157A, SLC49A3, CEACAMP11, HNRNPA1P36, SLC35A3, LGALS8-AS1, MDGA2, NPM1P42, GJB4, ZMYND15, GAPDHP62, TACSTD2, SAMD11P1, CYP4X1, DUSP10, BMAL2, CLIC6, MTND3P5, LINC00939, OR7E1P, CYP4F23P, OVOL2, MIR5094, HMGN2P20, CFTR,
FAHD2A, HPS5, NFKBIZ, CAPN9, LRRIQ4, VAX1, GTF3C4, ROCK1P1, CD58, MLPH, PLEKHS1, ZNF215, TVP23BP2, CREB3L1, CMPK1, KRT40, LYPD3, TMEM179B, CALML5, B4GALT1, RPL21P103, EEF1GP2, H2AC2P, GMDS, ABRA,
TGM7, PPIAP28, NPIPB1P, KCNS1, SNORD38A, TMEM132A, CSRP3, HIGD1AP17, BPIFA1, TTN-AS1, KRTAP3-2, CAVIN4, YARS2, XIRP2, TTN, HCG22, ACTA1, MYO6, ACTBP1, TLK1P1, EDEM3, KRT38, LINC01600, GJC3, SLC12A8,
DEFB108B, HNRNPA1P71, CTAGE9, AZGP1P1, XIRP1, TGFA, INHCAP, IGKV2OR22-4, HADHAP1, XPOTP1, GLCE, GPR12, NRAP, LINC00928, SLC5A5, LMOD2, NIPA2P4, SNX31, RHCG, HNRNPA1P51, IGLC3, GCNT3, TF, KRT8P8, FXYD2,
LMOD3, PDC, IGKV6D-21, GALNT5, FBXO34, FAM47DP, JCHAIN, CAP2P1, MYPN, CACNB4, FAM215B, OR10V3P, NAA20, MNMIP1, NREP-AS1, RNY5P8, SLC25A15P5, EMP1, RNA5SP382, FDFT1, CROCCP5, RAP1GAP2, NHLRC2, ZNF598, CYP2A13,
TMA16P1, CSTB, STEAP3-AS1, C10orf71, TMPRSS11B, LYPD2, RABGGTA, AQP3, HNRNPA1P47, KRT16P5, RNY4P17, DEFA6, LRTM1, PRSS33, SERPINB4, RNU5A-6P, ZNF267, SERPINA3, PSG5, RPL32P33, FAM133DP, PABPC1P13, C7orf25, IL23A, DHX32,
NKX2-3, PKP2, OR1X1P, CDH12, LGALS8, APOBEC3B-AS1, DSG2, COL10A1, TGIF2P1, AP3B1, RPL3P1, IL17F, ROPN1B, IGLC7, RPL23AP72, UBE2F-SCLY, PPIAP20, SLC10A7, STEAP3, EHF, ZNF165, PGBD4P5, TGFA-IT1, LXN, SYCP2,
SAT1, PRSS38, ASB10, RNA5SP154, LDLR, GRHL1, RPS4XP6, TRPS1, PEX13, SCNN1A, RNU6-10P, GOLM1, MAGEB16, CHCHD2P2, KRTAP4-11, SERINC2, PLAT, STSP1, KLF3, SERPINB13, KRT13, RNA5SP118, CEACAM1, MIR579, MYH8,
SOX4, IGHA2, RHCE, RNA5SP469, C19orf33, LINC00681, UBE2Q2, YIPF2, DEFA5, AFTPH, HNRNPA1P45, IGLV3-16, LHFPL3-AS1, HNRNPA1P20, TRBV10-1, CITED4, LINC01549, PERP, RNA5SP103, ADGRE3, SVOPL, FAM90A13, NANOGP7, NKX2-8, TMPRSS11GP,
FXYD6P1, RPS8P6, SLC9A9-AS1, MUC21, HMGB1P11, SPRR3, KLK12, CCDC6, RPL7AP10, SACK1A, SLC60A1, SPTSSA, TNFAIP1, UBE2H, EIF3LP3, CDC42EP1, MB, TEX13B, USP17L8, SPRR1A, NMRK2, CXADR, PTPRF, AKR1C6P, TMPRSS11E,
B3GNT2, FGFR3P1, MPZL2, ZSCAN16, FUT6, IKZF2, KRT31, PGAM5, LINC01554, IL36RN, LDHBP1, OR7E155P, IGHV2-70, LNX2, TFAP2A, C8B, ZFY, ZNF562, SLC35B2, KRT33A, CCDC186, SECTM1, CKM, AK3P5, NANS,
MIR3935, CDK5RAP2, MIR3661, ZNF217, EPIST, ZDHHC20-IT1, IGLC1, TGIF1, ATP5MFP6, OR2T11, OR2A4, TSPAN10, GPRC5D, IGLL5, C10orf90, NXPE4, CRYBG2, ATL2, TEX9, COLCA1, RNF39, GNE, VENTXP6, TOX3, SH2D4A,
SOX10, COG3, TUBB8P6, TRIM8, LAMB3, KLK10, IRX4, C5orf58, TMED2, PPTC7, RPL27P12, SLC25A26, GSK3B, KRT5, TMPRSS11D, KCTD11, VAMP8, RAMACL, AGBL1-AS1, CRNDE, CT55, CARHSP1, MPZL1, KRTAP4-8, RPL5P2,
GDAP2, SLC12A2, IGKV1-33, MET, TMEM87B, HOMER2, RPS3AP4, SPTY2D1, KRTAP5-AS1, SPACA5B, MED28P3, CDS1, AZGP1P2, C1QTNF9B, SLC4A5, DPPA5P2, ZNF396, THOC7-AS1, RPS26P52, INTS5, MIR222, DUTP7, SUSD6, WDR55, KRT6C,
CTAGE10P, ZDHHC16, ELOCP2, NMU, SLC31A1, TNFRSF19, IGKV1-39, ZNF812P, IGKJ5, RANP3, TRIM29, UAP1, SPINT2, TMEM181, IRX3, ATP5MC1P6, IGKJ4, SACK1G, NIFKP1, ABHD17C, PDE12, MAST4-AS1, CYSRT1, ZNF460, CCSER1,
SNX18P24, PRRG4, STIM1, LINC00626, ZDHHC5, KRT16P3, CDY4P, CARM1LP, ZBTB33, SRD5A3, YWHAZP2, UBA52P5, SLC18B1, AK9, MUC4, ST13P20, RAB10, C1GALT1C1, RASSF5, IGLV2-8, TRPV5, PCMTD1P3, TMPRSS13, MKRN2OS, PLD1,
PRDM14, IGLV3-27, LINC00898, THBS4-AS1, CLDN17, UBXN4, BCL10, NCMAP, GPN1, MTUS2-AS2, LRRC4, DSC3, HS3ST1, PTH2R, HSPD1P2, CERS4, GALE, SNORD91B, FOLR1, TTF2, TBC1D10A, YWHAZP3, DUSP13B, SCIN, SPRR2G,
IGHV3-20, TRIM54, TAAR5, ZNF185, IGLV8-61, VN1R96P, ST14, RPL31P33, CCDC125, PYROXD1, TNFRSF11A, HMGA1P1, SCGB2A2, IGLC2, RNF11P2, KRTAP19-3, TMEM178A, MSMB, DMRTA2, TWF1P1, F3, RAB11FIP1, IGLV3-9, TMEM50A, LINC01840,
CSTA, COX6A2, MAGEB5, ANKRD2, EIF4EBP3, IGLC6, ZC3H12A, LYZL4, MAB21L2, CFAP20DC, TMEM127, GABRP, TFAP2C, PDE6A, IGKV2-28, RPEP4, KLK5, TCAP, TOB1, ERN2, PRICKLE3, MIR455, MIA, RPL9P2

Low expression (1822):
HMGN2P18, BTG4, RPL15P2, CLYBL-AS2, CCDC26, MRPL3P1, MEPE, OTP, EXD1, SPATA16, TPD52L3, PLCXD2-AS1, COP1P1, KRT18P60, KCNMB3P1, RPL5P6, F13B, MIR663A, DAP3P1, DEFA1, USP12-AS2, MRPS31P5, RPL35AP26, RIPPLY1, PRR30,
LINC00316, FBXO47, PRDM9, MIR339, P2RX3, NANOGP5, RPL36AP45, OR2F1, ANP32CP, AGXT2, LSM3P2, MRPS36P4, RBBP4P4, AMYP1, HNRNPA1P5, H4C1, SULT2A1, UGT2B10, RNASE11, PRAMEF12, CYP1A2, PGAM1P4, HNRNPA1P12, HCRT, SNORD3B-1,
EBLN1, CST2, ATP5MKP1, ATP6V1E1P1, ABCG8, SNORD13, PDCL2, EIF2S2P2, UBE2E2-DT, ABCF2P1, WBP11P1, PPIAP13, TBPL2, OR3A2, LINC01446, TBC1D21, GCSAML-AS1, SUN5, USP17L2, POTEE, H2BP6, OR11H13P, RPS20P31, OR2H1, MAGEA12,
LYZL1, PPP1R14BP2, ZNF33CP, CIMIP1, VN1R67P, RNY1, NLRP8, XXYLT1-AS1, TPH2, AMELX, BTF3P9, SLC25A6P3, C3P1, KRTAP5-3, SLC10A2, RPL21P4, SPACA1, FRG2B, TBXT, C2orf78, PTTG3P, RPS15P5, SPPL2C, TUBB8P11, RPL37AP1,
KRT8P40, HMGB1P39, FUNDC2P2, VN1R110P, TUSC7, KIF2B, ALG1L8P, NEUROG2, SDHCP4, GOLGA6L7, OLA1P3, GAPDHP72, OCM2, RNA5SP132, OR1L4, OR13C2, C3orf22, SPCS2P3, KRTAP4-12, PSMC1P9, RPL21P116, LYZL6, KRT17P3, GYPA, MIR3613,
COPS8P2, ESX1, NIP7P3, FOXR1, TKTL2, LINC00272, MIR1257, ASS1P9, GPR151, LINC01556, SNORD73A, OR52N3P, OR7E46P, SEPTIN14, SNORD111, CST9L, SIGLECL1, OR52H1, PARP1P1, ZNF847P, MIRLET7D, LINC00301, KARS1P1, KRTAP10-10, GJA8,
CFHR2, CFHR5, RNU5B-4P, MIR1225, PDILT, MBL2, ELOA3P, OR2A25, FAM170B-AS1, LINC00570, CHCT1, SNORA2B, MAGEB1, RNA5SP474, OR2T32P, MIR1255B1, MKRN4P, ZSWIM2, GOLGA6L1, OR51B5, EIF4BP8, CTF2P, FTH1P19, IAPP, SPATA31D1,
AKAP17BP, OR2L5, STPG4, RPL17P25, NR0B2, RNA5SP477, RBM46, LIN28B, SLC6A1-AS1, OPN5, CRIPTOP7, LARGE-IT1, OR2L1P, SLC22A8, DPRXP6, OR51AB1P, ATP8A2P1, KIR2DP1, UGT2B4, RPL7P50, OR51M1, LINC00661, RDH8, CYLC2, TRIM34,
IFIT1B, MLN, C16orf90, FEM1AP1, KIR2DL1, IGKV1OR2-118, CCER1, TBC1D3P2, MCHR2, DDX11L16, MKRN9P, HAO1, DDX11L10, KRTAP10-7, SPZ1, ENOX1-AS1, FAM47A, TRIML1, RFPL4A, MAGEA3, G6PC1, SLC17A2, SNORA79, TINAG, SERPINA7

Gene set: salivary gland
The glands of the oral cavity whose combined secretion constitutes the saliva. (BRENDA Tissue and Enzyme Source Ontology, BTO_0001203)
